Organism: Candida albicans SC5314
Source: Gene Ontology annotations
Aspect: molecular function
Evidence codes: IBA biological aspect of ancestor; IEA electronic annotation; IMP mutant phenotype; NAS non-traceable author statement

Genes annotated directly (2):
- PEP3 (tethering complex subunit): enables, NAS PMID:9276415
- OCT1: enables, IMP PMID:38921377

Genes annotated directly: enables, IEA (6):
KEX2, CAALFM_C505460CA, STE24, SAP9, CAALFM_C703860WA, CAALFM_C207650CA

Genes annotated directly: enables, IBA (5):
- CAALFM_C504300CA (metallodipeptidase)
- CAALFM_C105930CA (glutamine amidotransferase subunit)
- CAALFM_C305360CA (uncharacterized protein)
- CAALFM_CR00990WA
- CAALFM_C114450CA (putative Xaa-Pro dipeptidase)

Further genes annotated to more specific terms (103):
AFG3, APE2, APE3, APR1, AXL1, CAALFM_C102040CA, CAALFM_C102440CA, CAALFM_C104700CA, CAALFM_C105670WA, CAALFM_C106390WA, CAALFM_C110820CA, CAALFM_C114470WA, CAALFM_C200360CA, CAALFM_C200700WA, CAALFM_C206950CA, CAALFM_C208620WA, CAALFM_C210050WA, CAALFM_C301670WA, CAALFM_C302030WA, CAALFM_C303560WA, CAALFM_C307420WA, CAALFM_C400070CA, CAALFM_C401830CA, CAALFM_C403050CA, CAALFM_C406850CA,
CAALFM_C501110WA, CAALFM_C502660CA, CAALFM_C601470WA, CAALFM_C603960WA, CAALFM_C604080WA, CAALFM_C604180WA, CAALFM_C604650WA, CAALFM_C701950WA, CAALFM_CR00650WA, CAALFM_CR00660WA, CAALFM_CR03220CA, CAALFM_CR05980WA, CIS2, COR1, CPY1, CYM1, DAP2, DDI1, DOT4, DUG3, ECM14, ESP1, FGR10, GPI8, IMP1,
IMP2, JAB1, KEX1, LAP3, LAP4, LAP41, LKH1, MAS1, MCA1, NMA111, OMA1, PIM1, PRA1, PRB1, PRC2, PRC3, PRD1, PRE2, PRE3, PRP8, PUP1, RBD1, RCE1, RIM13, RPN11,
RPN8, SAP1, SAP10, SAP2, SAP3, SAP30, SAP4, SAP5, SAP6, SAP7, SAP8, SAP98, SAP99, STE13, STE23, UBP1, UBP13, UBP6, UBP8, ULP1, ULP2, ULP3, VPS70, WSS1, YIM1,
YME1, YPS7, YUH2

GO term: peptidase activity
Catalysis of the hydrolysis of a peptide bond. A peptide bond is a covalent bond formed when the carbon atom from the carboxyl group of one amino acid shares electrons with the nitrogen atom from the amino group of a second amino acid.
Identifier: GO:0008233
Synonyms: hydrolase, acting on peptide bonds; peptide hydrolase activity; protease activity
Parent terms: is a hydrolase activity; is a catalytic activity, acting on a protein
Child terms with annotated genes: endopeptidase activity (58); ATP-dependent peptidase activity (5); cysteine-type peptidase activity (22); serine-type peptidase activity (22); metallopeptidase activity (42); exopeptidase activity (29); omega peptidase activity (2); ubiquitin-like protein peptidase activity (20); aspartic-type peptidase activity (17); threonine-type peptidase activity (5)
